Xylt2
Mus musculus, miEAA, NPInter mature

microRNAs (8):
mmu-miR-687 mmu-miR-363-3p mmu-miR-25-3p mmu-miR-92a-3p mmu-miR-367-3p mmu-miR-32-5p mmu-miR-126a-5p mmu-miR-92b-3p
